PMC4627418 F5
Homo sapiens, Enrichr library PFOCR Pathways 2023

Study: PMC4627418
Set type: genes read from a pathway figure of a published paper
Resource: https://pfocr.wikipathways.org/

Genes (48):
CCL21D, CCL19, CCL19-PS1, TNFRSF10A, TNFSF13, CCL2, CCL21B, GM2564, CCR1, IL1B, LEP, EPO, IL17A, GHR, LEPR, CCL21A, CCR2, GM12407, CCL12, TNFRSF10B, PPBP, IL12A, GM13304, IL1A, NGFR,
CCL20, IL13, EPOR, PRL, CCL21, LTA, CSF1R, TNF, CCL3, CSF1, KITLG, CXCR2, TNFRSF14, LTBR, LTB, CXCR4, TNFRSF11A, GM10591, GM21104, EGF, CSF2, IL2, EGFR
